Organism: Drosophila melanogaster
Source: Alliance of Genome Resources disease annotations
Evidence codes: IEA electronic annotation

Associated genes (1):
- CG1640 (uncharacterized protein): implicated via orthology, IEA based on GPT2 (Hsa)

Disease: neurodevelopmental disorder with spastic paraplegia and microcephaly
An amino acid metabolic disorder characterized delayed psychomotor development with delayed walking, moderately to severely impaired intellectual development, and poor or absent speech that has material basis in homozygous or compound heterozygous mutation in the GPT2 gene on chromosome 16q11.2. Postnatal microcephaly and spastic paraplegia are also common.
Identifier: DOID:0070542
Synonyms: autosomal recessive mental retardation 49; glutamate pyruvate transaminase 2 deficiency; GPT2 deficiency; GPT2-RELATED CONDITION; GPT2-RELATED NEURODEVELOPMENTAL DISORDER; MRT49
Parent terms: is a autosomal recessive intellectual developmental disorder; is a amino acid metabolic disorder
